Organism: Homo sapiens
Source: miEAA, miRTarBase mature

microRNAs (10):
hsa-miR-204-5p, hsa-miR-211-5p, hsa-miR-30a-3p, hsa-miR-30d-3p, hsa-miR-30e-3p, hsa-miR-335-5p, hsa-miR-4755-5p, hsa-miR-5006-3p, hsa-miR-623, hsa-miR-6832-3p

microRNA set: KIAA1324L
